Disease: hereditary sensory and autonomic neuropathy type 9
Species: Mus musculus
Database: Alliance of Genome Resources disease annotations
Description: A hereditary sensory and autonomic neuropathy characterized by global developmental delay, intellectual disability, hypotonia, dysarthria, abnormal gait, hyporeflexia, and central hypoventilation or apnea that has material basis in homozygous or compound heterozygous mutation in the TECPR2 gene on chromosome 14q32. Additional symptoms due to peripheral neuropathy or autonomic dysfunction are more variable.
Identifier: DOID:0110801
Synonyms: autosomal recessive spastic paraplegia 49; autosomal recessive spastic paraplegia type 49; hereditary sensory and autonomic neuropathy type IX; hereditary sensory and autonomic neuropathy type IX, with developmental delay; hereditary spastic paraplegia 49; HSAN9
Parent terms: is a hereditary sensory and autonomic neuropathy; is a autosomal recessive disease; is a hereditary spastic paraplegia
Evidence codes: IEA electronic annotation

Associated genes (1):
- Tecpr2 (tectonin beta-propeller repeat containing 2): implicated via orthology, IEA based on TECPR2 (Hsa)
